non-syndromic X-linked intellectual disability 107
Homo sapiens, Alliance of Genome Resources disease annotations

A non-syndromic X-linked intellectual disability characterized by mild to moderate intellectual disability that has material basis in heterozygous or hemizygous mutation in CXorf56 on chromosome Xq24.

Identifier: DOID:0112054
Synonyms: INTELLECTUAL DISABILITY, X-LINKED 107; MRX107; XLID107; X-linked intellectual developmental disorder 107; X-linked mental retardation 107
Parent terms: is a non-syndromic X-linked intellectual disability; is a X-linked dominant disease
Evidence codes: IAGP association of genotype and phenotype

Associated genes (1):
- STEEP1 (STING1 ER exit protein 1): implicated, IAGP
